Set: ncoa2
Organism: Homo sapiens
Source: Harmonizome dataset GeneRIF Biological Term Annotations
Set type: biological term
Association: gene-biological term associations from literature-supported statements describing functions of genes
Measurement: association by literature curation
nuclear receptor coactivator 2. The NCOA2 gene encodes nuclear receptor coactivator 2, which aids in the function of nuclear hormone receptors. Nuclear hormone receptors are conditional transcription factors that play important roles in various aspects of cell growth, development, and homeostasis by controlling expression of specific genes. Members of the nuclear hormone receptor superfamily, which includes the 5 steroid receptors and class II nuclear receptors (see below), are structurally characterized by 3 distinct domains: an N-terminal transcriptional activation domain, a central DNA-binding domain, and a C-terminal hormone-binding domain. Before the binding of hormone, steroid receptors, which are sometimes called class I of the nuclear hormone receptor family, remain inactive in a complex with heat-shock protein-90 (MIM 140571) and other stress family proteins. Binding of hormone induces critical conformational changes in steroid receptors that cause them to dissociate from the inhibitory complex, bind as homodimers to specific DNA enhancer elements associated with target genes, and modulate that gene's transcription. After binding to enhancer elements, transcription factors require transcriptional coactivator proteins to mediate their stimulation of transcription initiation (Hong et al., 1997 [PubMed 9111344]).[supplied by OMIM, Nov 2010] (NCBI Entrez Gene Database, 10499)

Genes (7):
- AHR (aryl hydrocarbon receptor)
- ARNT (aryl hydrocarbon receptor nuclear translocator)
- CXCL12 (C-X-C motif chemokine ligand 12)
- NCOA1 (nuclear receptor coactivator 1)
- NCOA2 (nuclear receptor coactivator 2)
- STAT6 (signal transducer and activator of transcription 6)
- TNNT2 (troponin T2, cardiac type)
